Organism: Candida albicans SC5314
Source: Gene Ontology annotations
Aspect: biological process
Evidence codes: IBA biological aspect of ancestor; IDA direct assay; IEA electronic annotation; IGI genetic interaction; IMP mutant phenotype; ISS sequence or structural similarity

Genes annotated directly (8):
- CAALFM_C601470WA (uncharacterized protein): acts upstream of or within, IEA | involved in, IBA
- DFG16 (Dfg16p): acts upstream of or within, ISS PMID:15879523
- KEX1: acts upstream of or within, IMP PMID:29362237
- KEX2 (kexin): acts upstream of or within, IMP PMID:29362237; IMP PMID:9360967; IDA PMID:18625069 | involved in, IBA
- SNF7 (ESCRT-III subunit protein): acts upstream of or within, IGI with CGD:CAL0003879 PMID:15371534; IMP PMID:15590834
- VPS23 (ubiquitin-binding ESCRT-I subunit protein): acts upstream of or within, IGI with CGD:CAL0003879 PMID:15371534
- VPS28 (ESCRT-I subunit protein): acts upstream of or within, IGI with CGD:CAL0003879 PMID:15371534
- VPS36 (ESCRT-II subunit protein): acts upstream of or within, IGI with CGD:CAL0003879 PMID:15371534

Genes annotated directly: involved in, IBA (14):
SAP6 SAP5 SAP8 SAP2 CAALFM_C305360CA SAP10 SAP9 CAALFM_CR03220CA SAP4 SAP3 YPS7 CAALFM_C302030WA SAP1 SAP7

Further genes annotated to more specific terms (9):
AFG3, CAALFM_C101950CA, CAALFM_C200700WA, CAALFM_C206950CA, CAALFM_C703860WA, ENV7, RCE1, STE24, VPS34

GO term: protein processing
Any protein maturation process achieved by the cleavage of a peptide bond or bonds within a protein. Protein maturation is the process leading to the attainment of the full functional capacity of a protein.
Identifier: GO:0016485
Synonyms: protein maturation by peptide bond cleavage; protein maturation by peptide bond hydrolysis
Parent terms: is a proteolysis; is a protein maturation
Child terms with annotated genes: vacuolar protein processing (3); protein autoprocessing (1); zymogen activation (1); mitochondrial protein processing (3); CAAX-box protein processing (2)
